Pathway: Ras Pathway
Species: Rattus norvegicus
Database: PANTHER Pathway, Enrichment Map gene sets
Identifier: P04393
Note: members projected from human orthologs

Genes (64):
- Pld1 (phospholipase D1)
- Pik3c3 (phosphatidylinositol 3-kinase, catalytic subunit type 3)
- Ralgds (ral guanine nucleotide dissociation stimulator)
- Nras (NRAS proto-oncogene, GTPase)
- Raf1 (Raf-1 proto-oncogene, serine/threonine kinase)
- Rac1 (Rac family small GTPase 1)
- Shc1 (SHC adaptor protein 1)
- Tiam1 (TIAM Rac1 associated GEF 1)
- Stat3 (signal transducer and activator of transcription 3)
- Mapkapk2 (MAPK activated protein kinase 2)
- Mapkapk3 (MAPK activated protein kinase 3)
- Pik3cg (phosphatidylinositol-4,5-bisphosphate 3-kinase, catalytic subunit gamma)
- Mapk1 (mitogen activated protein kinase 1)
- Srf (serum response factor)
- Rhob (ras homolog family member B)
- Elk1 (ETS transcription factor ELK1)
- Gsk3a (glycogen synthase kinase 3 alpha)
- Exoc2 (exocyst complex component 2)
- Map2k1 (mitogen activated protein kinase kinase 1)
- Pld2 (phospholipase D2)
- Pak2 (p21 (RAC1) activated kinase 2)
- Rps6ka2 (ribosomal protein S6 kinase A2)
- Gsk3b (glycogen synthase kinase 3 beta)
- Mapk9 (mitogen-activated protein kinase 9)
- Rala (RAS like proto-oncogene A)
- Ralb (RAS like proto-oncogene B)
- Akt1 (AKT serine/threonine kinase 1)
- Kras (KRAS proto-oncogene, GTPase)
- Sos1 (SOS Ras/Rac guanine nucleotide exchange factor 1)
- Pak3 (p21 (RAC1) activated kinase 3)
- Atf2 (activating transcription factor 2)
- Mapk3 (mitogen activated protein kinase 3)
- Mapk8 (mitogen-activated protein kinase 8)
- Map2k2 (mitogen activated protein kinase kinase 2)
- Map2k4 (mitogen activated protein kinase kinase 4)
- Jun (Jun proto-oncogene, AP-1 transcription factor subunit)
- Rhoa (ras homolog family member A)
- Araf (A-Raf proto-oncogene, serine/threonine kinase)
- Rps6ka3 (ribosomal protein S6 kinase A3)
- Mapk12 (mitogen-activated protein kinase 12)
- Pak1 (p21 (RAC1) activated kinase 1)
- Mapk11 (mitogen-activated protein kinase 11)
- Mapk10 (mitogen activated protein kinase 10)
- Mapk14 (mitogen activated protein kinase 14)
- Pik3cd (phosphatidylinositol-4,5-bisphosphate 3-kinase, catalytic subunit delta)
- Ets1 (ETS proto-oncogene 1, transcription factor)
- Stat1 (signal transducer and activator of transcription 1)
- Braf (B-Raf proto-oncogene, serine/threonine kinase)
- Map3k1 (mitogen-activated protein kinase kinase kinase 1)
- Pik3cb (phosphatidylinositol-4,5-bisphosphate 3-kinase, catalytic subunit beta)
- Rhoc (ras homolog family member C)
- Rps6ka1 (ribosomal protein S6 kinase A1)
- Map2k7 (mitogen activated protein kinase kinase 7)
- Akt3 (AKT serine/threonine kinase 3)
- Map2k6 (mitogen-activated protein kinase kinase 6)
- Grb2 (growth factor receptor bound protein 2)
- Hras (HRas proto-oncogene, GTPase)
- Rps6ka6 (ribosomal protein S6 kinase A6)
- Rgl1 (ral guanine nucleotide dissociation stimulator like 1)
- Map3k4 (mitogen activated protein kinase kinase kinase 4)
- Map2k3 (mitogen activated protein kinase kinase 3)
- Rac2 (Rac family small GTPase 2)
- Mapk13 (mitogen activated protein kinase 13)
- Pdpk1 (3-phosphoinositide dependent protein kinase-1)
